# cellular response to electrical stimulus

Organism: Rattus norvegicus
Source: Gene Ontology annotations
Aspect: biological process
Evidence codes: IDA direct assay; IEP expression pattern; ISO sequence orthology; ISS sequence or structural similarity

Any process that results in a change in state or activity of a cell (in terms of movement, secretion, enzyme production, gene expression, etc.) as a result of an electrical stimulus.

Genes annotated directly (15):
- Igf1 (insulin-like growth factor 1): involved in, IEP PMID:18661273
- Psmb9 (proteasome 20S subunit beta 9): involved in, IEP PMID:10051633
- Hif1a (hypoxia inducible factor 1 subunit alpha): involved in, IEP PMID:12193088
- Calr (calreticulin): involved in, IEP PMID:28428881
- Nsmf (NMDA receptor synaptonuclear signaling and neuronal migration factor): involved in, IDA PMID:21364755
- Palm (paralemmin): involved in, ISO
- Actb (actin, beta): involved in, IDA PMID:24657527
- Pten (phosphatase and tensin homolog): involved in, ISO
- Slc9a1 (solute carrier family 9 member A1): involved in, IEP PMID:20868366
- Rest (RE1-silencing transcription factor): involved in, ISS; ISO
- Adss1 (adenylosuccinate synthase 1): involved in, IEP PMID:10636885
- Hpca (hippocalcin): involved in, IEP PMID:20704590
- Ciita (class II, major histocompatibility complex, transactivator): involved in, IEP PMID:10051633
- Neurod2 (neuronal differentiation 2): involved in, ISS; ISO
- Adss2 (adenylosuccinate synthase 2): involved in, IEP PMID:10636885

Genes annotated directly: acts upstream of or within, ISO (5):
Rpe65, Lrrc15, Myo6, Grm1, Gnat1

Identifier: GO:0071257
Parent terms: is a response to electrical stimulus; is a cellular response to abiotic stimulus
